GO term: 5-formyltetrahydrofolate cyclo-ligase activity
Species: Canis lupus familiaris
Database: Gene Ontology annotations
Description: Catalysis of the reaction: 5-formyltetrahydrofolate + ATP = 5,10-methenyltetrahydrofolate + ADP + H+ + phosphate.
Identifier: GO:0030272
Parent terms: is a cyclo-ligase activity
Aspect: molecular function
Evidence codes: IBA biological aspect of ancestor; IEA electronic annotation

Genes annotated directly (1):
- MTHFS (methenyltetrahydrofolate synthetase): enables, IEA; IBA
